Gene set: Activation of SMO
Species: Homo sapiens
Database: Harmonizome dataset Reactome Pathways 2024
Link: https://reactome.org/PathwayBrowser/#/R-HSA-5635838
Set type: pathway
Association: protein-pathway associations from curated pathways
Measurement: association by literature curation

Genes (18):
- PTCH1 (patched 1)
- DRC4 (dynein regulatory complex subunit 4)
- SHH (sonic hedgehog signaling molecule)
- EFCAB7 (EF-hand calcium binding domain 7)
- CDON (cell adhesion associated, oncogene regulated)
- EVC2 (EvC ciliary complex subunit 2)
- SMO (smoothened, frizzled class receptor)
- CSNK1A1 (casein kinase 1 alpha 1)
- IQCE (IQ motif containing E)
- IHH (Indian hedgehog signaling molecule)
- GRK2 (G protein-coupled receptor kinase 2)
- BOC (BOC cell adhesion associated, oncogene regulated)
- ARRB1 (arrestin beta 1)
- GAS1 (growth arrest specific 1)
- KIF3A (kinesin family member 3A)
- ARRB2 (arrestin beta 2)
- DHH (desert hedgehog signaling molecule)
- EVC (EvC ciliary complex subunit 1)
